Phenotype: Palpebral edema
Species: Homo sapiens
Database: Human Phenotype Ontology gene annotations
Description: Edema in the region of the eyelids.
Identifier: HP:0100540
Synonyms: Edema of the eyelids; Eyelid edema; Eyelid oedema; Fullness of eyelids; Oedema of the eyelids; Palpebral oedema
Parent terms: is a Abnormal eyelid morphology; is a Periorbital edema
Child terms with annotated genes: Blepharochalasis (8); Upper eyelid edema (6)

Genes with this phenotype in their diseases (29):
- KPTN (kaptin, actin binding protein): Macrocephaly-developmental delay syndrome (ORPHA:397612, occasional)
- PEX2 (peroxisomal biogenesis factor 2): peroxisome biogenesis disorder 5A (Zellweger) (OMIM:614866)
- FOXG1 (forkhead box G1): FOXG1 syndrome due to 14q12 microdeletion (ORPHA:261144, frequent)
- ACTG1 (actin gamma 1): Baraitser-Winter cerebrofrontofacial syndrome (ORPHA:2995, occasional)
- XPNPEP2 (X-prolyl aminopeptidase 2): Renin-angiotensin-aldosterone system-blocker-induced angioedema (ORPHA:100057, frequent)
- SPTBN1 (spectrin beta, non-erythrocytic 1): developmental delay, impaired speech, and behavioral abnormalities (OMIM:619475, 1/29)
- SOX18 (SRY-box transcription factor 18): hypotrichosis-lymphedema-telangiectasia-renal defect syndrome (OMIM:137940); hypotrichosis-lymphedema-telangiectasia syndrome (OMIM:607823, 1/4); Hypotrichosis-lymphedema-telangiectasia-renal defect syndrome (ORPHA:69735, frequent)
- ANTXR1 (ANTXR cell adhesion molecule 1): GAPO syndrome (ORPHA:2067, very frequent)
- AIP (AHR interacting HSP90 co-chaperone): Acromegaly (ORPHA:963, frequent)
- PIK3CD (phosphatidylinositol-4,5-bisphosphate 3-kinase catalytic subunit delta): Combined immunodeficiency with facio-oculo-skeletal anomalies (ORPHA:221139, frequent)
- FRMD4A (FERM domain containing 4A): Severe intellectual disability-corpus callosum agenesis-facial dysmorphism-cerebellar ataxia syndrome (ORPHA:466688, frequent)
- RBMX (RNA binding motif protein X-linked): X-linked intellectual disability, Shashi type (ORPHA:85286, very frequent)
- SLC35C1 (solute carrier family 35 member C1): Leukocyte adhesion deficiency type II (ORPHA:99843, occasional)
- MED16 (mediator complex subunit 16): Guillouet-Gordon syndrome (OMIM:621220, 8/18)
- PEX5 (peroxisomal biogenesis factor 5): peroxisome biogenesis disorder 2A (Zellweger) (OMIM:214110)
- KNSTRN (kinetochore localized astrin (SPAG5) binding protein): Combined immunodeficiency with facio-oculo-skeletal anomalies (ORPHA:221139, frequent)
- TGFBI (transforming growth factor beta induced): Reis-Bucklers corneal dystrophy (OMIM:608470, 1/2)
- PSPH (phosphoserine phosphatase): 3-phosphoserine phosphatase deficiency, infantile/juvenile form (ORPHA:79350, occasional)
- POU4F1 (POU class 4 homeobox 1): Non-progressive cerebellar ataxia with intellectual disability (ORPHA:314647, very rare)
- CACHD1 (cache domain containing 1): Davis-Wells syndrome (OMIM:621566, 2/6)
- ZNHIT3 (zinc finger HIT-type containing 3): PEHO syndrome (ORPHA:2836, frequent)
- KCTD1 (potassium channel tetramerization domain containing 1): Scalp-ear-nipple syndrome (ORPHA:2036, frequent); scalp-ear-nipple syndrome (OMIM:181270)
- SHANK3 (SH3 and multiple ankyrin repeat domains 3): Phelan-McDermid syndrome (OMIM:606232, frequent)
- CAMTA1 (calmodulin binding transcription activator 1): Non-progressive cerebellar ataxia with intellectual disability (ORPHA:314647, very rare); cerebellar dysfunction with variable cognitive and behavioral abnormalities (OMIM:614756, 2/11)
- SNX14 (sorting nexin 14): Intellectual disability-coarse face-macrocephaly-cerebellar hypotrophy syndrome (ORPHA:397709, frequent)
- GNPTAB (N-acetylglucosamine-1-phosphate transferase subunits alpha and beta): mucolipidosis type II (OMIM:252500)
- GPR101 (G protein-coupled receptor 101): Acromegaly (ORPHA:963, frequent)
- RIN2 (Ras and Rab interactor 2): RIN2 syndrome (OMIM:613075, 7/7)
- ACTB (actin beta): Baraitser-Winter cerebrofrontofacial syndrome (ORPHA:2995, occasional)

Further genes annotated to more specific terms (12):
COL5A2, KAT6A, ADAMTS2, DHX30, MED12L, FBXO11, COL1A1, COL5A1, SLC29A3, GSN, CDH11, EFEMP1
